Organism: Arabidopsis thaliana
Source: Gene Ontology annotations
Aspect: biological process
Evidence codes: IGI genetic interaction; IMP mutant phenotype

Genes annotated directly (7):
- TOR (target of rapamycin): involved in, IMP PMID:26459592
- FUS3 (AP2/B3-like transcriptional factor family protein): acts upstream of or within, IMP PMID:15363412
- AT5G08520 (Duplicated homeodomain-like superfamily protein): involved in, IMP PMID:26243618
- AT1G36060 (Integrase-type DNA-binding superfamily protein): involved in, IMP PMID:35351902
- AT1G22190 (Integrase-type DNA-binding superfamily protein): involved in, IMP PMID:35351902
- CLE25 (CLAVATA3/ESR-RELATED 25): acts upstream of or within, IGI with NCED3 PMID:29618812
- AT1G65690 (Late embryogenesis abundant (LEA) hydroxyproline-rich glycoprotein family): acts upstream of or within, IMP PMID:26849212

GO term: positive regulation of abscisic acid biosynthetic process
Any process that activates or increases the frequency, rate or extent of the chemical reactions and pathways resulting in the formation of abscisic acid.
Identifier: GO:0010116
Synonyms: positive regulation of abscisic acid anabolism; positive regulation of abscisic acid biosynthesis; positive regulation of abscisic acid formation; positive regulation of abscisic acid synthesis; up regulation of abscisic acid biosynthetic process; up-regulation of abscisic acid biosynthetic process
Parent terms: is a regulation of abscisic acid biosynthetic process; is a positive regulation of lipid biosynthetic process; is a positive regulation of alcohol biosynthetic process
Regulates: positively regulates abscisic acid biosynthetic process
